oxaloacetate transmembrane transporter activity
Rattus norvegicus, Gene Ontology annotations

Enables the transfer of oxaloacetate, the anion of oxobutanedioic acid, from one side of a membrane to the other.

Identifier: GO:0015131
Parent terms: is a C4-dicarboxylate transmembrane transporter activity
Aspect: molecular function
Evidence codes: IBA biological aspect of ancestor; IEA electronic annotation; ISO sequence orthology; ISS sequence or structural similarity

Genes annotated directly (2):
- Slc25a10 (solute carrier family 25 member 10): enables, IBA
- Ucp2 (uncoupling protein 2): enables, ISS; IEA; ISO
